Relations of Homo sapiens POLR1H in curated interaction databases, through Pathway Commons

POLR1H interacts with APOA1 (IntAct/BioGRID) [PMID 21988832]; ATXN1 (IntAct) [PMID 32814053]; ATXN2 (IntAct/BioGRID/HPRD) [PMID 16713569]; CIC (IntAct/BioGRID/HPRD) [PMID 16713569]; CRCP (BioGRID) [PMID 24981860]; CTBP2 (BioGRID) [PMID 30585266]; DNAAF10 (BioGRID) [PMID 24981860]; DUSP1 (IntAct/BioGRID) [PMID 21988832]; FHL3 (BioGRID) [PMID 25416956]; GFI1B (IntAct/BioGRID/HPRD) [PMID 16713569]; GPR20 (IntAct/BioGRID) [PMID 21988832]; GSN (IntAct) [PMID 32814053]; HAX1 (BioGRID) [PMID 21988832]; HNF4A (BIND) [PMID 14988562]; IL15 (IntAct/BioGRID) [PMID 21988832]; IVNS1ABP (BioGRID) [PMID 21988832]; MAPK8IP2 (IntAct/BioGRID) [PMID 25814554]; MAX (BIND) [PMID 12808131]; MED4 (BioGRID) [PMID 24981860]; MYC (BIND) [PMID 12808131]; MYZAP (BioGRID) [PMID 24981860]; NFKBIB (IntAct) [PMID 14743216]; NONO (IntAct/BioGRID/HPRD) [PMID 16189514]; NR2C2 (BioGRID) [PMID 30463901]; PDRG1 (BioGRID) [PMID 24981860].
POLR1H interacts with PFDN2 (BioGRID) [PMID 24981860]; PFDN6 (BioGRID) [PMID 24981860]; PIH1D1 (BioGRID) [PMID 24981860]; PMS2 (IntAct/BioGRID) [PMID 26496610]; POLR1A (IntAct/BioGRID) [PMID 24981860, 26496610, 33961781, 36271492]; POLR1B (BioGRID) [PMID 24981860, 33961781]; POLR1C (BioGRID) [PMID 24981860, 33961781]; POLR1D (BioGRID) [PMID 24981860, 33961781]; POLR1E (BioGRID) [PMID 24981860, 33961781]; POLR1F (BioGRID) [PMID 33961781]; POLR1G (BioGRID) [PMID 24981860, 33961781]; POLR2A (BioGRID) [PMID 24981860]; POLR2B (BioGRID) [PMID 24981860]; POLR2C (BioGRID) [PMID 24981860]; POLR2D (BioGRID) [PMID 24981860]; POLR2E (IntAct/BioGRID) [PMID 24981860, 26344197, 33961781]; POLR2F (IntAct/BioGRID) [PMID 24981860, 26496610, 33961781]; POLR2G (BioGRID) [PMID 24981860]; POLR2H (BioGRID) [PMID 24981860, 26344197, 33961781]; POLR2I (BioGRID) [PMID 24981860]; POLR2J (BioGRID) [PMID 24981860]; POLR2K (BioGRID) [PMID 24981860]; POLR2L (BioGRID) [PMID 24981860, 33961781]; POLR2M (BioGRID) [PMID 24981860]; POLR3A (BioGRID) [PMID 24981860].
POLR1H interacts with POLR3B (BioGRID) [PMID 24981860]; POLR3D (BioGRID) [PMID 24981860]; POLR3E (BioGRID) [PMID 24981860]; POLR3H (BioGRID) [PMID 24981860]; POLR3K (BioGRID) [PMID 24981860]; RPAP2 (BioGRID) [PMID 24981860]; RPAP3 (BioGRID) [PMID 24981860]; RPRD1A (BioGRID) [PMID 24981860]; RPRD1B (BioGRID) [PMID 24981860]; RPRD2 (BioGRID) [PMID 24981860]; RRN3 (BioGRID) [PMID 33961781]; SACS (IntAct/BioGRID/HPRD) [PMID 16713569]; SERPINA3 (BioGRID) [PMID 21988832]; TAF1 (BIND) [PMID 12808131]; TNS2 (IntAct/BioGRID) [PMID 25814554]; TRIML2 (IntAct/BioGRID) [PMID 32296183]; UBE2I (BioGRID) [PMID 17709345]; URI1 (BioGRID) [PMID 24981860]; UXT (BioGRID) [PMID 24981860]; ZNF593 (IntAct/BioGRID) [PMID 20211142]; ZRANB1 (BioGRID) [PMID 35944360].
POLR1H is affected by zinc(2+) (IntAct) [PMID 14681455, 23150253, 34887565].
POLR1H is in a complex with POLR1A (IntAct) [PMID 14681455, 23150253, 34887565]; POLR1B (IntAct) [PMID 14681455, 23150253, 34887565]; POLR1C (IntAct) [PMID 14681455, 23150253, 34887565]; POLR1D (IntAct) [PMID 14681455, 23150253, 34887565]; POLR1E (IntAct) [PMID 14681455, 23150253, 34887565]; POLR1F (IntAct) [PMID 14681455, 23150253, 34887565]; POLR1G (IntAct) [PMID 14681455, 23150253, 34887565]; POLR2E (IntAct) [PMID 14681455, 23150253, 34887565]; POLR2F (IntAct) [PMID 14681455, 23150253, 34887565]; POLR2H (IntAct) [PMID 14681455, 23150253, 34887565]; POLR2K (IntAct) [PMID 14681455, 23150253, 34887565]; POLR2L (IntAct) [PMID 14681455, 23150253, 34887565].